microRNA set: C5orf15
Species: Homo sapiens
Database: miEAA, miRTarBase mature

microRNAs (22):
hsa-let-7b-5p, hsa-miR-1267, hsa-miR-15b-5p, hsa-miR-192-3p, hsa-miR-2467-3p, hsa-miR-30a-5p, hsa-miR-3158-5p, hsa-miR-33a-3p, hsa-miR-367-5p, hsa-miR-3678-3p, hsa-miR-409-3p, hsa-miR-4423-5p, hsa-miR-4480, hsa-miR-5007-5p, hsa-miR-514a-3p, hsa-miR-514b-3p, hsa-miR-526b-5p, hsa-miR-578, hsa-miR-593-3p, hsa-miR-642a-3p, hsa-miR-642b-3p, hsa-miR-744-3p
